Organism: Homo sapiens
Source: Enrichr library Rummagene signatures
Set type: gene sets mined from supplementary tables of open-access papers
Resource: https://rummagene.com/

Labelled up (591):
ABCC8, ABHD2, ABHD6, ABLIM1, ACAD11, ACADL, ACAT1, ACHE, ACO1, ACOT11, ACOT13, ACSL1, ACSS2, ACTRT2, ADAD1, ADAM22, ADCY5, ADGRB3, ADGRG1, ADGRV1, ADI1, ADORA1, ADORA3, ADRA1D, AFAP1,
AGRP, AK5, ALAS1, ALDH1A1, ALYREF, AMPD3, ANGPTL1, ANK3, ANKH, ANKRD2, ANKRD44, ANLN, ANXA7, AP4M1, AQP9, ARHGAP45, ARHGEF17, ARHGEF4, ARL4A, ARMC3, ARSJ, ASB18, ASB5, ASCL4, ATP1B1,
ATP2A2, AUH, B3GALT1, B3GNT5, BBOX1, BCAR3, BCAS1, BCHE, BCL11A, BCO1, BDH1, BIK, BLVRA, BMP3, BTBD1, BTG1, C4BPA, CA3, CA5B, CAMK1D, CAMK2A, CAMK4, CAMKK2, CANX, CCDC73,
CCDC85C, CCL17, CCL4, CCL4L1, CCL4L2, CCN2, CCND1, CCR2, CCR7, CCR8, CD36, CDH12, CDH19, CDH2, CELF4, CENPO, CEP128, CFI, CFL2, CHGA, CHGB, CHKA, CHORDC1, CHRDL2, CHRNA1,
CHRNG, CILP, CIP2A, CIRBP, CLCNKA, CLCNKB, CLDN5, CMTM7, CMTM8, CNGA1, CNN1, COCH, COL23A1, COL25A1, COL2A1, COL4A4, COL4A5, COL8A1, COL9A3, COLQ, COQ5, COQ6, COQ8A, CORO1C, COX6A1,
CP, CPT2, CRHR2, CRKL, CRYBG3, CRYM, CSRP3, CSTF2, CTNNA2, CTTNBP2, CYB5R2, CYP1B1, CYP26A1, CYP2D6, CYP2D7, DAPK1, DBN1, DBX2, DDT, DDTL, DECR1, DENND5B, DEPDC7, DHRS11, DIPK1B,
DKK3, DLK2, DMBX1, DNAJA4, DPYSL3, DRC7, DSCAM, DUSP6, DYNLT2B, ECI1, EFHC1, EFR3B, EGFL7, EGR1, ELFN2, ELOVL1, ENAH, ENPP3, EPS8L2, ETFA, ETFDH, ETV5, EXD2, EXOC3L4, EZR,
F9, FABP3, FAM131A, FAM167A, FAM169A, FANCG, FANCI, FBXL2, FCN1, FCN2, FGF12, FGF2, FHL2, FIGNL1, FNDC3B, FNDC5, FNIP1, FNIP2, FREM2, FUBP3, FURIN, FZD10, GABRR1, GALNT11, GALNTL6,
GATA6, GFAP, GK5, GLRX, GLRX5, GNRHR, GPD1L, GPER1, GPLD1, GPR146, GPSM1, GPT2, GRAMD1B, GRAMD2B, GSTT1, HACD2, HADHA, HADHB, HECW2, HEPACAM, HMGCLL1, HMOX1, HMOX2, HPS3, HSF2,
HSPA12A, HSPA13, HSPB7, HTR2C, HUNK, ID1, ID3, ID4, IFT81, IGSF21, IGSF3, IHH, IL10RA, IMPG2, INHBA, INPP5F, IQUB, IRF6, IRF8, IRS2, IVD, JAK3, KANK1, KATNB1, KCNC1,
KCND2, KCNF1, KCNIP1, KCNJ5, KCNK10, KCNMB2, KCNT2, KDR, KIAA1958, KIF5C, KLF3, KLF8, KLHL34, KRT7, KRTAP10-1, KRTAP10-10, KRTAP10-11, KRTAP10-12, KRTAP10-2, KRTAP10-3, KRTAP10-4, KRTAP10-5, KRTAP10-6, KRTAP10-8, KRTAP10-9,
LAD1, LANCL3, LARS2, LBH, LDHB, LEPR, LFNG, LGALS12, LGI2, LIG1, LIMD1, LMCD1, LMOD2, LPL, LRP11, LRP4, LRRC3B, LRRC55, LRRC8C, LY6E, MASP2, MAST2, MB, MBOAT2, MCF2L,
MCM3, MCTP1, MDH1, MEGF10, MEPE, MESP2, MGAT4B, MGLL, MIPEP, MKRN3, MMEL1, MMP11, MMP9, MMRN1, MPC1, MPC2, MPL, MPP2, MROH2B, MSC, MT-CO1, MT-ND2, MT-ND4, MT-ND5, MTNR1B,
MUC2, MUSK, MYBPC1, MYH10, MYH15, MYH7, MYH7B, MYL10, MYL12A, MYL12B, MYL2, MYL3, MYO16, MYO1D, MYO1E, MYO5A, MYOM3, MYOT, MYOZ2, NAP1L1, NDE1, NDUFA10, NEBL, NECAP2, NEXMIF,
NFASC, NFS1, NIPSNAP3A, NIPSNAP3B, NKAIN4, NKX2-1, NLGN4X, NLGN4Y, NNT, NPAS2, NPTX2, NPY2R, NR4A2, NR5A2, NRXN3, NSMF, NT5C2, NUMB, NXPE3, OIT3, OLFM1, OPRM1, OR52R1, ORC6, OSTN,
P2RX7, PACRG, PACRGL, PALM2AKAP2, PALMD, PANK1, PAPSS2, PARP4, PCBP3, PCDH18, PCP4, PCSK9, PDE10A, PDHA1, PDK1, PDK4, PDPR, PERP, PFN2, PGM5, PHYH, PIP4K2A, PITX2, PKP1, PLA2G4A,
PLA2G4F, PLA2G6, PLAAT1, PLD4, PLEKHB1, PLLP, PLN, PLS1, PLXNA4, PMM2, PNPLA2, PODXL, POLA1, POLR1A, POM121, POM121B, POM121C, PPARA, PPARGC1A, PPARGC1B, PPDPF, PPEF1, PPFIA4, PPP1R12A, PPP1R1C,
PPP2CA, PPP2R2C, PPP2R3B, PPP2R5A, PRDM12, PRDX1, PRKACB, PRKCI, PRLH, PROSER1, PROX1, PRSS1, PRSS2, PRSS3, PRSS3P2, PTCHD1, PTGFR, PTGS2, PTN, PTPN5, RADIL, RALGAPA1, RANBP3L, RAP2A, RAPGEF2,
RARB, RASSF2, RASSF6, RBBP8, RCAN1, RETSAT, RGS12, RGS16, RGS20, RGS3, RGS5, RGS7, RGS8, RIBC2, RND2, RNLS, RP2, RPL3, RPRML, RPS6KA1, RSPO1, RSPO3, RTN4, RTN4RL2, SACS,
SAMD9L, SCN3B, SCRN1, SDC1, SDC3, SEC31B, SEMA3F, SEMA4B, SEMA6A, SEPSECS, SEZ6L, SF3A2, SH3BP1, SH3KBP1, SHISAL1, SHISAL2A, SIK2, SIPA1L2, SLA, SLBP, SLC12A5, SLC16A7, SLC20A2, SLC22A3, SLC25A22,
SLC25A29, SLC25A33, SLC25A47, SLC2A1, SLC2A2, SLC40A1, SLC5A3, SMPD3, SMPX, SMTN, SMYD1, SMYD2, SNTB1, SNX22, SOX10, SOX18, SPAM1, SPARCL1, SPECC1, SPTBN1, SREK1, SSH2, STEAP3, STK32A, STX3,
SULT1B1, SUSD4, SYNDIG1, SYNE1, SYNGR3, SYNJ2, SYT14, TACC1, TAGAP, TCF15, TECRL, TERT, TEX2, THSD4, TK1, TM6SF1, TMCC3, TMEM108, TMEM121, TMEM132E, TMEM207, TMEM26, TMEM88, TMOD1, TNFSF15,
TNNC1, TNNI1, TNNT2, TNRC6A, TOX, TOX3, TPPP, TPPP2, TRIM2, TRIM71, TSPAN1, TTC9, TUBB3, TWF1, UACA, UBTD1, UQCRC1, USP46, USP54, UTS2R, VAMP1, VAPB, VAV2, VAV3, VEGFA,
WDR1, WFS1, WIPF1, WT1, WTIP, XPO4, YPEL2, ZAR1, ZBTB10, ZC3H12C, ZDHHC12, ZDHHC20, ZFHX3, ZNF106, ZNF385B, ZNF536

Set: PMC5558948-pone.0183118.s003.xls-up-GeneSymbol
Study: PMC5558948
